Organism: Homo sapiens
Source: miEAA, miRPathDB GO Biological process mature

microRNAs (31):
hsa-miR-101-3p, hsa-miR-10a-3p, hsa-miR-124-3p, hsa-miR-126-3p, hsa-miR-133b, hsa-miR-138-5p, hsa-miR-139-5p, hsa-miR-144-5p, hsa-miR-145-5p, hsa-miR-155-5p, hsa-miR-18a-5p, hsa-miR-199a-5p, hsa-miR-19a-3p, hsa-miR-19b-3p, hsa-miR-200a-3p, hsa-miR-200b-3p, hsa-miR-200c-3p, hsa-miR-203a-3p, hsa-miR-206, hsa-miR-21-5p, hsa-miR-22-3p, hsa-miR-302b-5p, hsa-miR-302d-5p, hsa-miR-34a-3p, hsa-miR-34a-5p,
hsa-miR-34b-5p, hsa-miR-34c-5p, hsa-miR-429, hsa-miR-494-3p, hsa-miR-506-3p, hsa-miR-625-3p

microRNA set: epithelial cell development
